Set: hydrogen transport (GO:0006818)
Species: Caenorhabditis elegans
Database: WormEnrichr library Coexpression Predicted GO Biological Process 2018
Set type: genes predicted for the term from their co-expression with genes already linked to it

Genes (154):
kin-2, flr-1, kin-1, Y47G6A.19, folt-2, fos-1, got-1.2, AC3.5, mca-2, F35H10.10, deb-1, hif-1, sem-4, R07E3.1, act-5, ctsa-2, adt-2, ptr-23, alp-1, asp-13, lin-18, cept-1, flp-16, tpa-1, nekl-3,
nkb-3, pcp-3, bas-1, vha-6, bus-24, fut-8, unc-87, sqst-2, sdha-1, pat-12, C31H5.6, pat-2, tnt-4, slc-25A10, mans-2, saeg-1, set-30, pcp-1, apm-1, gas-1, nspg-6, acdh-1, asg-2, gta-1, rpl-11.2,
slc-36.2, tdo-2, tax-6, mec-5, dhcr-24, ech-6, vha-16, strt-10, Y32F6A.4, tni-4, zipt-2.1, lev-11, mlc-1, kin-29, hach-1, ZC434.9, ram-2, soc-2, iff-2, F11E6.8, wah-1, gcp-2.1, unc-96, mup-2, vha-5,
dhs-28, csq-1, bcat-1, eff-1, nhx-2, elo-2, sams-1, egl-15, dlk-1, mdh-2, kgb-1, trak-1, ptb-1, unc-15, svh-2, osm-7, cal-5, F09E5.3, vha-20, unc-43, Y32F6B.1, dyc-1, F56F10.1, vha-12, C14H10.3,
haf-4, rhr-1, vha-17, clip-1, sma-5, T01D1.4, ctsa-3.1, jph-1, cpz-2, etfa-1, vha-14, snf-3, twk-18, nac-3, frm-3, haf-9, ceh-18, gpd-2, C18B2.5, nlp-40, fkh-9, inx-16, aat-6, snf-11, agmo-1,
acy-3, zipt-13, glna-2, vha-10, fbl-1, unc-52, lon-8, mxl-3, hpd-1, alh-8, dhhc-2, mvk-1, dpy-31, rfip-1, aqp-7, asb-2, asp-2, snt-1, tsp-15, twk-8, nhr-31, pept-1, vha-4, pkc-2, B0303.11,
ras-1, hlh-30, cpr-5, ipp-5
